# Cancer stem cell, Oral cavity, Oral Squamous Cell Carcinoma

Organism: Homo sapiens
Source: CellMarker 2.0
Tissue: Oral cavity
Condition: Oral Squamous Cell Carcinoma

Marker genes (4):
- ALDH1A1 (aldehyde dehydrogenase 1 family member A1): reported as ALDH1; experiment (PMID 23614644)
- CD24 (CD24 molecule): experiment (PMID 23614644, 28344048)
- CD44 (CD44 molecule (IN blood group)): experiment (PMID 23614644)
- NGFR (nerve growth factor receptor): reported as CD271; experiment (PMID 23614644)

Papers: Putative cancer stem cell marker expression in oral epithelial dysplasia and squamous cell carcinoma. Journal of oral pathology & medicine : official publication of the International Association of Oral Pathologists and the American Academy of Oral Pathology 2013 (PMID 23614644) | CD24+ tumor-initiating cells from oral squamous cell carcinoma induce initial angiogenesis in vivo. Microvascular research 2017 (PMID 28344048)
